Organism: Homo sapiens
Source: Gene Ontology annotations
Aspect: molecular function
Evidence codes: IBA biological aspect of ancestor; IDA direct assay; IEA electronic annotation; IMP mutant phenotype; ISS sequence or structural similarity; NAS non-traceable author statement; TAS traceable author statement

Genes annotated directly (15):
- METTL21C: enables, IBA
- NTMT1 (N-terminal Xaa-Pro-Lys N-methyltransferase 1): enables, IDA PMID:20481588; IDA PMID:20668449; IEA
- TSLIG3B (tRNA splicing ligase complex subunit 3B): enables, IMP PMID:28040436
- VCPKMT: enables, IEA
- PRMT9: enables, IEA
- HEMK1: enables, IEA
- SIRT7 (sirtuin 7): enables, IDA PMID:24207024
- PRMT1: enables, IDA (has input RPS3) PMID:19460357; IMP PMID:28040436; IDA (part of positive regulation of translation; has input FMR1; directly negatively regulates molecular condensate scaffold activity) PMID:30765518; IDA PMID:9545638; 1 more
- METTL21A: enables, IDA PMID:23349634
- TSLIG3A (tRNA splicing ligase complex subunit 3A): enables, IMP PMID:28040436
- HEMK2: enables, IDA PMID:18539146; IDA PMID:31632689; IBA
- TRMT112: enables, IDA PMID:18539146
- METTL21EP: enables, IBA
- METTL22: enables, IEA; IBA
- CARM1: enables, IDA PMID:19405910; ISS; IEA

Complexes and other annotated entities (3):
- PRMT5 methylosome complex, CLNS1A variant: enables, IDA PMID:11756452
- PRMT5 methylosome complex, COPR5 variant: enables, NAS PMID:33624332
- PRMT5 methylosome complex, RIOK1 variant: enables, IDA PMID:34358446

Further genes annotated to more specific terms (84):
PRDM9, DNMT3A, FAM86B2, SMYD3, DCPH1, PRMT3, CSKMT, EEF1AKMT3, SMYD4, CAMKMT, DPH5, SETD1A, SMYD1, KMT5B, DOT1L, EEF2KMT, PRDM2, SMYD5, NSD2, LCMT1, FBXO11, EEF1AKMT1, METTL18, PRMT5, SETDB1,
KMT2D, JARID2, CARNMT1, SUV39H1, SETD5, EZH2, SETBP1, EEF1AKMT4, SETD7, ATPSCKMT, SETMAR, SETD3, ANTKMT, PRDM6, SUV39H2, EZH1, PRMT7, NDUFAF7, SETD4, PRDM8, PCMT1, SETD1B, ICMT, PRDM16, ETFBKMT,
FAM86B1, MECOM, PRDM7, METTL13, KMT2A, SMYD2, SETD6, EHMT1, EHMT2, SETD2, SETDB2, KDM6B, METTL23, NTMT2, KMT5C, NSD3, PRMT6, PRDM13, MGMT, TP53BP1, KMT5A, FBLL1, KMT2B, PRMT8, PCMTD2,
FBL, ASH1L, METTL9, WDR5, EEF1AKMT2, NSD1, PRMT2, PCMTD1, KMT2C

GO term: protein methyltransferase activity
Catalysis of the transfer of a methyl group (CH3-) to a protein.
Identifier: GO:0008276
Synonyms: protein methylase activity
Parent terms: is a methyltransferase activity; is a catalytic activity, acting on a protein
Child terms with annotated genes: methylated-DNA-[protein]-cysteine S-methyltransferase activity (1); protein-arginine N-methyltransferase activity (12); protein-lysine N-methyltransferase activity (62); protein-L-histidine N-tele-methyltransferase activity (2); protein-glutamine N-methyltransferase activity (4); histone methyltransferase activity (59); protein carboxyl O-methyltransferase activity (6); N-terminal protein N-methyltransferase activity (2); protein-cysteine methyltransferase activity (2); protein-L-histidine N-pros-methyltransferase activity (2); diphthine methyl ester synthase activity (1)
